GO term: positive regulation of potassium ion export across plasma membrane
Species: Homo sapiens
Database: Gene Ontology annotations
Description: Any process that activates or increases the frequency, rate or extent of potassium ion export across the plasma membrane.
Identifier: GO:1903766
Synonyms: up regulation of potassium ion export across plasma membrane; up-regulation of potassium ion export across plasma membrane; upregulation of potassium ion export across plasma membrane
Parent terms: is a positive regulation of potassium ion transmembrane transport; is a regulation of potassium ion export across plasma membrane
Regulates: positively regulates potassium ion export across plasma membrane
Aspect: biological process
Evidence codes: IDA direct assay; IEA electronic annotation

Genes annotated directly (4):
- ANO6 (anoctamin 6): involved in, IEA
- KCNIP2 (potassium voltage-gated channel interacting protein 2): involved in, IDA PMID:21349352
- MIR21 (microRNA 21): involved in, IDA (occurs in neuron; occurs in brain) PMID:21170291
- NPPA (natriuretic peptide A): involved in, IDA PMID:19646991; IDA (occurs in cardiocyte) PMID:8301666; IEA
